Organism: Homo sapiens
Source: DIANA-TarBase v9

Targets supported by HITS-CLIP (45):
TMF1, ATP6V0C, VIRMA, STMN4, HSPA9, SRPRA, H2BC5, COPS4, RASA2, KIAA1549L, MRFAP1L1, ILF2, KLHL7, MYO5B, RAB18, TMEM33, DFFA, SH3D19, HNRNPA1L2, EIF1B, CHD8, PALM2AKAP2, NRCAM, PDK3, TRRAP,
MCHR2, RAB21, RELCH, CSRNP3, ITFG1, TMED5, HNRNPA1L3, ITGB8, KCNJ6, HS3ST5, PSMD14, ENSG00000260272, DNM1, OSBPL8, TBL1X, STX1B, SEC23B, NALCN, HMGXB4, MANEA

microRNA: hsa-miR-432-3p
